CEACAM1 (Homo sapiens): relations recorded in curated interaction databases

CEACAM1 interacts with ADRB2 (BioGRID) [PMID 24561123]; ANXA2 (BioGRID/HPRD) [PMID 14522961]; CARTPT (IntAct/BioGRID) [PMID 21982860]; CD209 (HPRD) [PMID 16246332]; CD81 (IntAct) [PMID 32900848]; CEACAM3 (HPRD) [PMID 8018919]; CEACAM5 (IntAct/BioGRID) [PMID 21982860]; CEACAM6 (IntAct/BioGRID/HPRD) [PMID 8018919, 21982860]; CEACAM7 (IntAct/BioGRID) [PMID 21982860]; CEACAM8 (IntAct/BioGRID/HPRD) [PMID 11994468, 21982860]; CEP57 (BioGRID) [PMID 23443559]; CLEC4M (IntAct) [PMID 16246332]; EGFR (HPRD) [PMID 15467833]; FLNA (HPRD) [PMID 16291724]; HAVCR2 (IntAct/DIP) [PMID 25363763]; HNF4A (BIND) [PMID 14988562]; INSR (HPRD) [PMID 10805733]; MAP3K10 (HPRD) [PMID 11850617]; PTPN11 (BioGRID/HPRD) [PMID 9867848]; PTPN6 (HPRD) [PMID 9867848]; PXN (BioGRID/HPRD) [PMID 11035932]; SHC1 (IntAct/BioGRID/HPRD) [PMID 11694516, 15467833]; SRC (HPRD) [PMID 9867848]; TEX101 (IntAct) [PMID 30097533].